Disease: Tobacco Dependence
Species: Homo sapiens
Database: DisGeNET, all sources
UMLS: C0040332
Class: Mental or Behavioral Dysfunction

Score 0.3 or more (14):
- CYP2A6 (cytochrome P450 family 2 subfamily A member 6)
- CHRNA3 (cholinergic receptor nicotinic alpha 3 subunit)
- CHRNA5 (cholinergic receptor nicotinic alpha 5 subunit)
- DRD2 (dopamine receptor D2)
- AHR (aryl hydrocarbon receptor)
- BDNF (brain derived neurotrophic factor)
- CHRNA7 (cholinergic receptor nicotinic alpha 7 subunit)
- IL6 (interleukin 6)
- CXCL8 (C-X-C motif chemokine ligand 8)
- LCP1 (lymphocyte cytosolic protein 1)
- PLEKHG1 (pleckstrin homology and RhoGEF domain containing G1)
- RPTOR (regulatory associated protein of MTOR complex 1)
- LYSMD3 (LysM domain containing 3)
- MIR218-2 (microRNA 218-2)

Score below 0.1, mostly text-mined (20):
- CHRNA4 (cholinergic receptor nicotinic alpha 4 subunit)
- COMT (catechol-O-methyltransferase)
- CDS1 (CDP-diacylglycerol synthase 1)
- CHRNA1 (cholinergic receptor nicotinic alpha 1 subunit)
- CHRNB3 (cholinergic receptor nicotinic beta 3 subunit)
- CHRNB4 (cholinergic receptor nicotinic beta 4 subunit)
- CYP2B6 (cytochrome P450 family 2 subfamily B member 6)
- CYP2E1 (cytochrome P450 family 2 subfamily E member 1)
- GRM5 (glutamate metabotropic receptor 5)
- NPY (neuropeptide Y)
- OPRM1 (opioid receptor mu 1)
- POMC (proopiomelanocortin)
- TAS2R38 (taste 2 receptor member 38)
- TH (tyrosine hydroxylase)
- TLR4 (toll like receptor 4)
- WASF1 (WASP family member 1)
- CHRNA6 (cholinergic receptor nicotinic alpha 6 subunit)
- PPIG (peptidylprolyl isomerase G)
- NCS1 (neuronal calcium sensor 1)
- TAS2R16 (taste 2 receptor member 16)
